microRNA set: COL5A1
Species: Homo sapiens
Database: miEAA, NPInter mature

microRNAs (25):
hsa-miR-1272, hsa-miR-128-3p, hsa-miR-1283, hsa-miR-16-2-3p, hsa-miR-195-3p, hsa-miR-27a-3p, hsa-miR-27b-3p, hsa-miR-300, hsa-miR-302c-3p, hsa-miR-3143, hsa-miR-3199, hsa-miR-323b-3p, hsa-miR-338-3p, hsa-miR-370-3p, hsa-miR-381-3p, hsa-miR-4269, hsa-miR-490-3p, hsa-miR-517b-3p, hsa-miR-520d-3p, hsa-miR-524-3p, hsa-miR-590-3p, hsa-miR-655-3p, hsa-miR-7-1-3p, hsa-miR-7-2-3p, hsa-miR-744-3p
